bronchiole development
Danio rerio, Gene Ontology annotations

The biological process whose specific outcome is the progression of a bronchiole from an initial condition to its mature state. This process begins with the formation of the bronchiole and ends with the mature structure. A bronchiole is the first airway branch that no longer contains cartilage; it is a branch of the bronchi.

Identifier: GO:0060435
Parent terms: is a respiratory tube development; part of lung development
Aspect: biological process
Evidence codes: ISS sequence or structural similarity

Genes annotated directly (1):
- tcf21 (transcription factor 21): involved in, ISS
